# GAGGUAC

Organism: Arabidopsis thaliana
Source: miEAA, miRBase Seed family mature

microRNAs (1):
ath-miR5661
